Organism: Homo sapiens
Source: miEAA, NPInter mature

microRNAs (8):
hsa-miR-302a-3p, hsa-miR-1262, hsa-miR-338-3p, hsa-miR-26b-3p, hsa-miR-29b-1-5p, hsa-miR-218-1-3p, hsa-miR-4263, hsa-miR-2116-3p

microRNA set: CDK5R1
